V5R.p
Caenorhabditis elegans, Alliance of Genome Resources curated wild-type expression

post-embryonic cell of pedigree V5R.p

Identifier: WBbt:0007463
Parent terms: is a post-embryonic cell

Genes expressed here (5):
- sox-2 (HMG box domain-containing protein;Transcription factor sox-2): (Nematoda Life Stage, RNA in situ) PMID:26153233
- mcm-4 (DNA replication licensing factor mcm-4): (Nematoda Life Stage, immunohistochemistry) PMID:21146520
- pop-1 (Protein pop-1): (Nematoda Life Stage, immunohistochemistry) PMID:11171341
- ztf-6 (Zinc finger protein ztf-6): (L1 larva Ce, in situ reporter) PMID:29301976; (L2 larva Ce, in situ reporter) PMID:29301976
- mab-5 (Homeobox protein mab-5): (L2 larva Ce, RNA in situ) PMID:29108019
